Organism: Homo sapiens
Source: Harmonizome dataset HMDB Metabolites of Enzymes
Set type: metabolite
Association: protein-metabolite associations by manual literature curation
Measurement: association by literature curation

Genes (34):
CPT2 MOGAT3 MTTP PNPLA4 APOA5 APOB CES1 DGAT2 PNPLA3 APOA4 CPT1B LPL SLC27A1 MGLL DGAT1 LIPF CEL CPT1A APOE CETP LIPE MOGAT2 PLB1 PNLIPRP2 PNLIP
LIPA APOA1 APOC3 CD36 PNLIPRP1 LIPC LIPG MOGAT1 P4HB

Set: TG(22:2(13Z,16Z)/16:1(9Z)/22:6(4Z,7Z,10Z,13Z,16Z,19Z))
Link: http://www.hmdb.ca/metabolites/HMDB54429
